Set: GOBP_POSITIVE_REGULATION_OF_WNT_SIGNALING_PATHWAY_PLANAR_CELL_POLARITY_PATHWAY
Species: Homo sapiens
Database: MSigDB 2026.2.Hs, GO biological process
Description: positive regulation of Wnt signaling pathway, planar cell polarity pathway
Exact source: GO:2000096

Members (6):
- DAB2 (DAB adaptor protein 2)
- MLLT3 (MLLT3 super elongation complex subunit)
- NKD1 (NKD inhibitor of Wnt signaling pathway 1)
- RSPO3 (R-spondin 3)
- DKK1 (dickkopf Wnt signaling pathway inhibitor 1)
- PLEKHA4 (pleckstrin homology domain containing A4)
